Organism: Homo sapiens
Source: ChEA3 tissue library, liver
Content: genes co-expressed with the factor in samples of this tissue

Co-expressed genes (300):
ZNF19, POLR1HASP, ATCAY, NFATC3, RP11-252A24.2, ADIPOQ, SLC71A3P, UBE2Q2P1, RP11-551L14.4, LRP2BP, RP11-497H16.7, C2orf92, ZNF969P, SEPTIN7P6, OAZ3, RP11-50E11.2, ZNF267, RBBP4P2, AC156455.2, RPL13AP6, LINC00674, RP11-206L10.8, MRPS31P5, CASP8AP2, ZNF718,
KIF27, SUGT1P3, ZNF383, ANKRD20A17P, TRGV2, CA5B, CEP164P1, AC093642.5, DCP1A, HAPSTR1, SRP54-AS1, CC2D2B, RPL23AP34, BMS1P4, ZNF891, PARGP1, RPL23AP53, CCDC200, RPL23AP87, GNRHR, PDXDC2P, HLA-L, AC016582.2, RP11-73B2.6, NKAPP1,
AC004381.8, HMGB1P35, CTD-2207L17.1, AC129778.2, RPL23AP51, TCL1B, ZNF518A, PDZK1P1, BMS1P2, SPDYE18, SYNJ2BP-COX16, RP3-449O17.1, PKD1L3, UBXN8, RP11-382B18.5, AC007389.1, SVOP, UHRF2P1, HMGN2P28, BP-2171C21.2, MRPL35P3, TEX12, AC092798.2, RP11-212P7.1, RP11-643G16.4,
AC000095.12, CCPG1, YTHDF3, AC009120.3, BMS1P7, ANKRD7, CLCP1, ADAM20P1, LRRC74BNL, RP11-100G15.12, OR5AK2, CCDC179, API5P2, RP11-343C2.9, CSNK2A3, ERICH6, RP11-58C22.1, ADAD2, RP11-248C1.3, RP11-848P1.9, SPINK7, ADRB3, RPL13P6, PZP2P, RP11-574K11.31,
RP11-403I13.4, RP11-505K9.4, RP5-937E21.8, NBPF5P, FAM91A1, RAB40AL, RP11-214K3.25, INSL6, AC092835.2, BMS1P21, RP3-454G6.2, RP11-84A14.6, SCAMP1, HNRNPA1P62, RP11-128B16.5, RP11-157L3.6, GPR79P, UBE2Q2P2, RP11-123K3.4, USP3, ANTXRLP1, SUGT1P1, RP5-1173I20.1, FAM25A, RP11-274B21.13,
GOLGA8M, PPP1R2P2, WASHC2EP, RP11-15H20.8, PGBD4P3, HCG22, RP11-553K23.2, RP11-343C2.7, RP11-69H7.2, XX-FW81066F1.2, ULK4P2, RP13-210D15.4, RP11-795F19.5, CFAP99, CTD-2547E10.6, LINC01347, AC005779.2, PRSS51, RP11-741G21.1, PCBP2P1, GLUD1P6, ASB15, ST3GAL1P1, ABHD16A, RRN3P2,
AC007228.8, HSFY2, PRIM2, RP11-303G3.6, FAM238A, CTD-2666L21.1, RP11-407P15.1, RP11-25H11.1, SCGB1A1, C10orf143, RP11-381O7.3, FAM91A3P, RP11-478C6.2, PSMB3P2, PPP1R2P1, CALML3, PSPC1P1, IMPA1P1, RP11-369J21.13, CTD-2285G11.1, RP3-465N24.5, UBE2L2, RP1-283E3.4, SLC30A5, OR2A1,
RP11-403P17.5, RPL23AP57, MUC22, RP11-403I13.9, CLCA4, PFN1P3, HMGN2P35, RP11-15B24.3, TIRAP, RPS21P4, LRRC77P, ZP3RP, RP11-342A23.1, HCG27, IFITM4P, SLC6A21P, RP11-23J9.7, OFD1P6Y, AL365273.1, RP11-885B4.2, FADS2B, CHRNB2, CLDN34, PFN1P4, RP11-353N4.5,
ZC3H10, ST13P5, RP11-508N22.9, SDHAP1, CDRT15, H3P4, YWHAEP7, OR5AK1P, TRIM26BP, AC018735.1, GJA9, RPS4XP16, NUS1P2, ZNF566, ARMH4, TSSK1B, ZNF705EP, BP-2189O9.2, FAM184B, CD99P1, BMS1P3, MED28P7, H1-12P, ESRRAP2, RPS10P16,
RP5-1065J22.4, CTD-2313N18.7, RP11-111F5.5, SLC25A52, VSTM2A, IDI2, RP11-346J10.2, RP4-614O4.11, HMGN2P27, RNF2P1, AP002884.2, LMAN1L, KIAA0040, R3HDM2, RP11-98L12.2, RP11-697N18.3, RBM8B, RP11-605P22.1, RP11-96L14.7, HNRNPA1P7, SIGLEC22P, OR6M3P, RP11-58E21.1, RP11-295H24.3, RP11-1221G12.2,
RP11-77K12.5, TRGV1, RP11-104G3.2, RP11-475I24.9, FAM25BP, HNRNPCP2, ABCB1, MT1CP, GHRL, AC018804.6, DEFB109D, RP11-10G12.2, AC130709.1, RP11-572F4.1, RP11-23J9.6, AF011889.5, MIPEPP3, CTC-490E21.12, ENPP7P4, GTF2IP7, CCDC196, CCDC150P1, XX-CR54.1, HMGN2P38, EEF1DP2,
TPTE2P5, RP11-295P9.13, ZNRF2P2, FAM238B, RSU1P3, AC243587.1, HMGN2P5, MYH2, CTC-312O10.2, AC010642.2, FAM187B2P, RP11-33B1.1, PTMAP4, PGA5, AC010091.1, OR5BK1P, RP11-6B6.3, PPP1R2, SMIM2, SEC22B, CTC-250P20.2, STRIP1, DEFB109B, ZNF705A, REP15

Transcription factor: ZNF345 (zinc finger protein 345)
